# phosphoprotein binding

Organism: Gallus gallus
Source: Gene Ontology annotations
Aspect: molecular function
Evidence codes: IEA electronic annotation; IPI physical interaction; ISS sequence or structural similarity

Binding to a phosphorylated protein.

Genes annotated directly (3):
- TBK1 (TANK binding kinase 1): enables, ISS
- CSRP1 (cysteine and glycine rich protein 1): enables, IPI with ZYX PMID:8294495
- ACTN1 (actinin, alpha 1): enables, IPI with ZYX PMID:8294495

Genes annotated directly: enables, IEA (23):
APTX, ARR3, DPYSL3, EPB41, IGF2R, LRP11, MID1, MID2, MTOR, PAFAH1B1, PHF6, PLAT, RB1, SAG, SFN, SRC, TBL2, THRAP3, TOX3, TRPV1, URI1, YWHAB, YWHAE

Further genes annotated to more specific terms (45):
GRAP2 PTPN5 RTF1 MAPK3 SH3BP2 NCK1 CBL YWHAZ SHE SHB SCAF8 NEDD4 PTPN3 STAP1 PIK3R2 SAMSN1 PTPN6 PIK3R1 LDLRAP1 LEO1 GRAPL ABL2 YES1 SOCS3 LOC107050724
SHC3 FGR LOC419429 LOC107051846 HCK PCIF1 CRK LCK SHC1 FBXW7 SH2D3C SLA2 ABL1 CRKL SCAF4 SHF CBLB GRB2 SHD BCAR3

Identifier: GO:0051219
Synonyms: phosphorylated protein binding
Parent terms: is a protein binding
Child terms with annotated genes: protein phosphorylated amino acid binding (48)
